Crocidura sibirica: curated Gene Ontology annotations
Source: UniProt-GOA
Evidence codes: ISS sequence or structural similarity

mitochondrial inner membrane (cellular component, GO:0005743)
- MT-CYB (Cytochrome b): located in, ISS
